Organism: Homo sapiens
Source: Enrichr library lncHUB lncRNA Co-Expression
Set type: genes whose expression correlates most with the named gene across public RNA-seq samples
Resource: https://amp.pharm.mssm.edu/lnchub/

Genes (100):
ABHD17A, ABL1, ADAT3, AJM1, ARIH2OS, ASB16, BARX1, BICRA, CABIN1, CACNA1C, CASTOR2, CBY3, CCDC85B, CFL2, CHRM2, CIZ1, CRTC1, CTNNA3, CTU1, DACT3, DNAJB5, DUSP28, EML1, EPM2A, F8A2,
FBRSL1, FBXL14, FBXL15, FBXL22, FLNC, FOXF1, GNL3L, GPR135, HCFC1, HDAC4, HSPB6, IGSF9B, IP6K1, IRAG1, IRF2BP1, KCNMA1, LRFN3, LRP3, LRRC24, MAP1S, MAP3K20, MED16, METTL24, MLLT1, MON1A,
MTCL2, NCOR2, NFIC, NFIX, PANO1, PEX39, PIP5K1C, PKD1, POMGNT2, PRR7, PTPN23, RBPMS2, REPIN1, RNF150, SETD1B, SMTN, SORBS1, SP2, STON1-GTF2A1L, SYNM, SYNPO2, TACR2, TEX22, TGFB1I1, THAP10,
TMEM121, TMEM160, TMEM238, TMEM8B, TPGS1, TTLL11, UBALD1, WIZ, ZBTB45, ZBTB7A, ZC3H4, ZFPM1, ZFX, ZNF358, ZNF414, ZNF580, ZNF592, ZNF628, ZNF653, ZNF771, ZNF775, ZNF777, ZNF835, ZNF865, ZXDA

Gene list: ZFX-AS1
